# GM1600

Organism: Homo sapiens
Source: Harmonizome dataset BioGPS Cell Line Gene Expression Profiles
Set type: cell line
Association: gene-cell line associations by differential expression of gene across cell lines
Measurement: gene expression by microarray

High expression (935):
SCG5, SFRP1, PEX1, FILIP1L, CARF, PCDHB8, SNED1, FAT4, MDM2, VPS41, ANGPT2, ARB2A, SAXO6, ANKH, SLC1A2, QTMAN, STAG3L4, SLC14A1, PCDHB13, DACT1, SLC35E3, DLX2, SLC22A4, FRS2, MIA3,
TBL2, PHF14, SEMA3A, NPTX1, MSANTD2, SUN1, CEP112, IGF2BP3, TIA1, STAB1, NUP107, CCT2, GPNMB, PPIA, PIK3R1, UGGT2, FLCN, RAP1B, ABCC4, SHH, F2R, TTC28, ZNF468, RNF146, AHR,
COX7A2, ADNP, COXFA4, MAGEH1, ASCC3, CAPZA2, CROT, EIF4G2, HDAC9, SEC24B, SEC61G, RBM48, HIVEP1, MAP3K7, SIK2, CLASP1, CBX3, SRP9, CITED2, ATP5F1E, YTHDF3, PCDHGC3, ZNF189, TRAPPC11, SNN,
SULT1C2, BTN2A1, RINT1, LSM5, CHAT, UFL1, NDUFA5, BACE1, SPIN1, PPP2CB, DDX42, DDX5, SRP14, CBLL1, MPPE1, FKTN, ZNF217, PRRG1, PTPRK, PCF11, DHX29, PHACTR2, EOGT, REV3L, MORF4L1,
RAB13, PDE11A, ATXN1, ZNF184, EPHA5, LRP1B, LY6G6E, PCDHA6, SALL1, NLGN4Y, SFRP4, PCDHGA10, PCDHGA1, HGF, VSIG4, RPGRIP1L, ST8SIA5, GPATCH2, COX7A1, KALRN, RGL1, FRY, ATP7A, SENP7, ITGB5,
TRIM36, RAB23, AP5Z1, GALNT7, PRG2, RCBTB1, S100A7, ERICH1, RHOBTB1, WNT1, CIRBP, ZNF23, SERINC1, SYNJ2, ZBTB3, WLS, SEC24D, VPS13B, SEPTIN7, NIPSNAP2, ANKRA2, SKP1, PGRMC2, FAM13B, ARHGEF12,
ZKSCAN5, CUX1, SACS, CYLD, TDRKH, RASA4, ADRA1B, PPP3CC, SCAF8, OMP, DCAF6, IFRD1, PSD3, DNAJB14, CLN5, ABLIM3, FZD7, IBTK, GNG11, ADAM9, HIF1A, COL1A2, TRA2A, CASD1, TMEM165,
ETV1, AMHR2, LAMB1, ATRN, SARAF, ZNF484, CREBBP, CDC50A, REST, DCTN6, KIDINS220, STYXL1, TMEM168, CD164, TAX1BP1, DSTN, KRT10, SLTM, SMAD6, C6orf62, IFNB1, ECHDC1, ATP9A, SNHG14, UBR5,
SUCO, ENAH, ANGEL2, ITGAV, GDF5, GNG10, ZNF432, HNRNPH1, KIT, ZKSCAN7, SH3BP2, LRRTM2, DCHS1, CRLF1, ZNF117, COPS8, ZNF211, CDK6, CRISPLD2, ACTR8, TRIM46, CCDC102B, PRKN, CAMSAP1, TUBB2A,
CD5L, PHF20, EIF4E, ANGPTL7, PIAS2, TOR1A, ARL6IP1, CAMSAP2, DPEP3, PLAG1, DTWD1, AVL9, CCNL2, MUM1, IL11RA, COL4A4, DKK3, KCNE2, CHMP5, FBN1, BCL2L10, RECK, EEA1, RCOR3, CRX,
UBOX5, GTF2H5, CHMP3, GTF2I, CDKAL1, USP29, TUBA1A, BICRAL, PIKFYVE, UBE2I, AVP, TUT7, SPRY2, ANKRD10, GNAT2, YWHAQ, ADAM10, ITM2B, NPTN, MED4, PTPRA, MAP3K7CL, DNAJC24, TAF2, LOC145678,
CTSO, SMARCE1, CTNNA3, SIAH1, KIF16B, TNKS, PGM3, ATP10D, LRP2BP, PTGS2, BIRC2, GP5, SOX18, ZNF83, CHD9, KIR3DL1, KBTBD2, DPYSL2, RAP2C, EIF2AK3, UFM1, TCF12, PAIP1, CDK13, MIR22HG,
NREP, RAB1A, BLTP1, SYNJ1, MOB4, GOSR2, ELANE, CLEC4A, ELOVL4, NABP1, IFT54, ARMC9, ZNF304, GCG, PDE5A, SIGLEC15, SSPN, CHSY1, DPY19L2P2, TGFBR1, SLC47A1, PCDHGA3, SOX21, PSG5, ADAMTS5,
TRIL, MN1, FOXF1, CSAD, SETMAR, TAS2R16, FBXL5, NUCKS1, MEF2A, SPAG9, PCDHA2, MTMR9, LMBRD1, B3GALNT1, HIKESHI, SEC61B, ZCCHC14, TRPC1, UQCC1, HEBP2, SEC63, CCNT2, CALM2, SLC13A4, SLC4A7,
MAVS, IL36G, DPY19L4, HBP1, IFNW1, GOSR1, C1D, DPPA4, NUP43, SLC9D1, BTN1A1, GOLGA8H, ANGPTL2, RBM12B, FAM8A1, TMEM35A, TBC1D8, TCEAL9, RRN3, CDH22, H2AZ2, NXPE4, NMT2, PXDC1, NMBR,
USP27X, ZIC4, BEAN1, SMAD2, STAU2, PRKD1, RAB22A, CILK1, IPCEF1, CPSF6, DOP1A, TNFSF11, BPGM, SEPTIN11, AUTS2, ITGA1, OR7C2, ABCA1, TTBK2, PCDHGA9, POLI, FMO1, LOX, RNF2, LHX2,
PSG9, SOX11, FRZB, CLSTN2, IGLV3-19, MEG3, KCNJ15, CDH13, MAB21L1, EGR3, LDLRAD4, GPR18, LOC100131510, DCLK1, PCDHA5, ERMAP, TEKT2, KCTD12, DNM3, HERC1, TFPI2, ARL15, GSN-AS1, OR7E24, TBX19,
FST, CXXC4, ZC3H4, SORCS3, CRNKL1, MS4A3, CENPQ, ST20, CLEC1B, PCDHGB5, WDR47, B2M, CXCL13, MXRA7, WNT4, VPS13C, ELP3, LPAL2, OR2C1, DELEC1, MANEA, NAV3, WRN, KLRF1, LENEP,
TMEM70, COX6C, CATSPERG, BTBD1, EFEMP2, DBR1, ADM, ZZEF1, PCYOX1, SLITRK3, FAM204A, CHRNB4, CEACAM7, FBXO3, FRG1, TCF21, LRRC3, PPP4R3B, CYB5R3, PHAF1, SLC28A2, TIE1, HAUS3, PIGC, ACVR1,
EID1, NEAT1, POT1, DDO, TSPYL4, MAP4K5, MON2, CDK2AP1, PPY, MED23, ZNF415, VEGFD, APOBEC2, IGKV1-5, TOPORS, CRIM1, CXCL9, ZNF280D, GRM5, VSTM4, WDFY3, SCGB1A1, TULP4, TMEM127, HCAR3,
TP53TG1, CLEC4E, CRACDL, BMAL1, ZBTB32, CCNG2, ENTPD4, PAQR3, MTNR1A, CDKL3, TMEM209, PNISR, LPGAT1, HOPX, NBEA, SLC16A6, TNFSF4, TMEM100, THSD7A, HSPB3, MFAP4, COL14A1, NEUROD2, STK17B, SCG2,
PDGFRA, ERAP1, SGCB, ZBED5, YEATS4, PDGFRB, SLC18A2, PCMTD2, MPO, ABCB11, KIAA0232, CCL8, CYB5R4, SPINK5, TSC22D2, NKAPD1, THUMPD1, SEMA3C, SLC7A11, AFAP1, DENR, NUP58, PGAP1, ANKRD12, ZNF334,
CASS4, OR6A2, RNF11, SENP6, GDNF, TMCO1, ACVRL1, TCIM, NSF, JMJD1C, TNS3, CRISP2, CLEC2B, CDYL, POLR1HASP, ITGB1, POLR1F, IFNA2, PCNX2, UBR2, TMEFF1, SP4, ATP13A3, NCR3, ABHD2,
MORC3, SIPA1L1, CYP2R1, ARFGAP3, KERA, PHF3, SOAT1, FZD8, ZNF107, EFHC1, CHIT1, ID2B, ZNF764, TAAR2, CEP41, SEM1, G3BP2, SRBD1, RBPJ, HES1, CLCNKB, SNAP23, GAL3ST4, RRBP1, TCAF1,
MC5R, RBL2, CDKL5, ZDHHC17, ZEB1, SVIL, METTL9, ERBIN, LEP, STK17A, ATRNL1, SEC23A, UNC5C, STK3, LGALS1, KRT9, FZD1, LUM, SEMA5A, DPYSL4, PSG2, ITGB8, SOD3, UST, TCFL5,
SRSF11, RIOK3, FOXD2, OSBPL2, ENOPH1, ACP3, L1TD1, FTH1P5, CACNA1C, RASA1, NOVA1, GNAI1, GABRQ, ARID4B, CSGALNACT2, AP5M1, CDK19, RAB30, POSTN, PXDN, ALX4, FZD3, NANOG, TMEM106B, PPM1B,
TEC, MTO1, F2RL2, LIPF, CHST12, TRO, FLNC, RNF6, CALD1, SRSF6, RNF141, RCN2, TLE4, PCGF3, SLC9A5, HOXC8, SMAD5, HLA-DOB, OSM, TACC1, FAM3C, ZBTB44, DPM1, RB1CC1, KIF3B,
SNRPN, STAT1, TIPRL, CUL4A, ACBD3, TVP23B, TRAPPC13, CFAP46, MMP26, LRP2, CADM1, PLCG1, KLHL20, ST8SIA2, HSPA13, IFNGR2, VCPKMT, TMED7, RNF111, RABGAP1L, SEC23B, ARHGEF10, ZPBP, NPHP1, PMEPA1,
TM9SF2, TCTN2, YTHDC2, HIPK3, C6orf120, AGPAT5, GLT8D1, IL37, NPAS3, NCBP3, GABRB2, DDAH2, IMPACT, TMEM184C, ZNF573, GPC5, OLAH, SYNCRIP, STAM2, MAGEC3, RCBTB2, BET1, TBCA, CD96, CLDN11,
TMA7, NDUFB6, TTN, DENND2A, TMEM140, MAFB, POU2AF1, MGP, HSD17B2, TCN2, COQ10B, TLX2, STARD13, C1S, MRTFB, IFNGR1, SYCP1, BAG5, ZNF778, KANSL1L, ZNF112, TNFSF8, SAT1, FOSB, AGTPBP1,
LAMP1, LTN1, DPP6, WTAP, MTMR10, CETP, KCNV2, TMX4, MRPL52, EFNB3, SAMD4A, CYP2F1, H2AC16, TGFB2, KISS1, OSTM1, COG5, CHRM2, RB1, RSPH14, ATP5ME, TTTY14, UMOD, NR1D2, SDF4,
ARHGEF40, IFFO1, ZNF223, VAMP4, NEO1, ELF5, ARMCX1, HNRNPD, HAND2-AS1, PIK3C2A, BLZF1, TTC3, SS18L1, CCN2, TIPARP, TRPC2, TRPM3, KIF1B, DUSP10, PTGER4, CCT8L2, BLTP3B, URGCP, BCLAF1, PAEP,
MDK, CRYBG3, CCL11, ACYP2, RBM12B-AS1, ACAP2, USP22, PRKAR2B, NRG2, BCAP29, FKBP9, SLC25A42, ERN1, CYP2C18, DEFA6, TRIM52, ZFP37, ABCA4, DUSP11, KCNJ13, NDUFA6, LLPH, SNX13, C1orf50, PYGO1,
ITGAE, FGF8, ZNF528, SSR1, MACF1, DYNC2I1, WBP4, ATG12, ELOC, ATP5PF, TMEM123, KCTD7, RASAL2, SYNC, MAPK6, ACOX3, ZNF780B, FBXO38, ZNF506, APOB, CYP2B6, RAI1, ZNF529, CNTNAP3B, TFF2,
C1R, PTPRN2, SMARCD3, CEMIP, AR, NALF1, SYNE1, LBP, SLC5A4, APOBEC3G, PLEKHH3, HOXA2, SCUBE2, SERPINC1, ZNF493, HTR1F, WASL, RFX1, CA5B, FOS, MARCHF7, RAB31, PPIP5K2, TMEM243, TMEM143,
KRT4, IL17B, RPS27, MYL12A, DPEP2, ACVR1B, SNRPB2, NAIP, BTN2A3P, CYP11A1, ATXN8OS, CYP51A1, ZNF512B, PKD2, RNGTT, RTN4, UBE3C, TAS2R13, ATP9B, CD1E, SETD6, LPAR1, TUBGCP5, RAPGEF2, NDRG4,
APLNR, AGL, NAG18, ZNF770, GGPS1, PFKFB3, SOBP, GPRASP1, PSMC6, RRP15, ASCL2, TMEM33, LMX1B, UTP14C, WDR19, BACH1, EML1, KRIT1, N4BP2L2, CAPN9, RAB11FIP3, CLEC3B, NAA38, LRP12, TAF11,
PTPN13, CYP4F8, BPY2, SCN3A, ANAPC10, LIG4, PEX3, HS3ST3B1, BMERB1, RIN2

Low expression (1203):
ZWINT SDHB NECAB2 RPS6 ZNF76 TIMM23 TTC4 RPLP0 PDIA5 NUDC ENO1 PLEKHG6 CTDSP1 VAV2 BTNL3 RPS24 RNF123 STIM1 WAC DFFA RPS9 EIF4A3 SLC1A5 MRPL18 CDC123
LAMC3 HAX1 ARL6IP4 PPM1G ALG6 TKT HR CCT4 CLBA1 FBL NR4A1 EIF3I RPL7A POLR2H MDH1 CALB2 RAN SEC24C PGAM1 RPL29 HNRNPF RPA2 VDAC2 TROAP ASCC1
SNRPA NGLY1 PPA1 ZNF282 TESC TCTN3 PSMB5 REXO4 RPLP2 ECHS1 UBXN1 TMEM51 AHSA1 EEF1G CLNS1A MRPL17 CCT7 PREB H1-4 POLG AURKB FKBP4 NAA10 PLEK2 ACAP1
VRK3 RPL35 RPS16 SLC38A3 YBX1 UBA1 PAK4 COPS7B ZNF710 SIVA1 RPS8 MYBL2 PER1 PHB2 HSPD1 GRHPR ECSIT ERP29 MGC2889 PRDX3 NACA SETD5 PDE1B CD3E RPL32
AAAS AURKAIP1 CAMK2G FAM50A AK2 AK4 MBOAT7 DIAPH2 CDK16 ZNF580 ATIC ZNF747 GMPPB N4BP3 RPL8 USF2 RNF34 POLD1 NOLC1 ERAL1 SHMT2 TDP1 GJD2 RPS3 SOD1
FOXK2 PSMB7 TIAL1 GIPC1 GMPS MRPS22 MRPS7 CDC20 WASF2 HMMR KCNA1 EXOSC5 CAV3 ZBTB22 MLXIP MVK CDC42EP2 PCK2 DDIT4 ACTR1B ADORA3 TUSC2 KMT5A AKR1A1 RNH1
RITA1 DPH5 IMMT TRIP10 TMED3 PLEKHJ1 WFDC2 TOMM22 MCRS1 MRPS2 SFSWAP HNRNPC NR2F6 RAB17 APRT PRPF4 SURF2 CPNE7 ARFIP2 RPL4 HOXB5 IMPDH2 CUEDC2 ABI2 ACADS
CCNO GFUS USB1 CD79A RHOF LTA4H MRTO4 CD53 KCNIP2 ALOX15B UNC93B1 MMS19 LRCH4 MRPL4 TPSB2 SELPLG PTOV1 MRPS16 CAPN10 CHRNE RUVBL1 GMPPA CSNK2B NDUFS8 ATP5F1B
SLC44A4 RPL6 AHCYL1 MAP2K2 PPP1R10 SOX15 RPS15 TK1 EXOSC7 RAD23A SLC25A4 SSBP3 GPR12 RPL3 GCDH TMEM39B PTPN3 RMND5A ORMDL2 RPSA PGAP3 AUP1 RPL36 IL19 IFRD2
P2RY4 PTGES3 CLPP COX6A1 CPLANE2 ABL2 STK11 RBM10 CDC42EP1 RPL36A SLC25A5 RPL18 MIF ATP5MC2 SCAP NDC1 THRB UCN P2RX1 CLN6 ELK1 MOB3B PCCB CNPY4 PRR15L
CTSV RPL10A EIF3K UBIAD1 AKIRIN1 GPI BABAM1 RPS10 CSTF2T C19orf53 TUFM NPRL2 SV2B INO80B TSEN34 ARHGAP44 HSPBP1 SGF29 KCNQ1DN GHITM EIF2B2 MTMR14 PTPN9 ATOH1 USP5
CCT3 LSP1 STK26 PIGO ADGRG3 IGHG1 EML3 ZNF219 TFAP4 LCT ARPC3 WRAP53 PSD4 EIF2B4 FOXB1 PSMA5 CDK2AP2 LIPE BCAN THOP1 ANAPC5 CIAO3 RPL19 PMFBP1 TMEM106C
ARMC6 ECD EEF1B2 ATP5F1D ARFRP1 PSMB6 LYPD3 DCAF11 ARPC5L HRAS SUPT5H MRPL48 ARAP1 SUV39H1 ARID1A VPS72 ATG10 INPP5K CGGBP1 RNASEH2A TARS1 SIRT7 CCDC86 MIIP NUP93
OLA1 THYN1 BOP1 ZNF35 HDGF PEF1 SHC3 SART1 GSK3A PRDX1 FXR2 BSPRY SLC15A3 E2F5 PA2G4 IMP4 AHCY HDAC1 UNG GATB SMARCD2 CERS2 SPATA2 CS RPS21
OTUB1 NPLOC4 TSPAN32 TXNRD2 CTDNEP1 TCP1 TMEM59L PPIF NHP2 RERE HADHA CLDN6 ALG3 WDR76 PEBP1 MACIR PSMD9 KRT83 RPL5 GPBP1L1 MFN2 AKAP3 TARS2 PAFAH2 NMT1
DYRK4 FEV CDK4 EGLN2 NAT10 ABT1 SLC25A3 FLRT1 MCF2L KRT2 CNMD PIN4 REL PTGES2 CDH15 DMPK MRPS34 ZNF787 RFX5 REN CD70 C3AR1 NCR2 RAX CHRM5
LY86 NCAPH DOHH LHPP TPI1 CARHSP1 H2AC4 GFOD2 CC2D2B E2F1 PNP SF1 PEX10 NTSR1 VENTX G6PC2 GORASP1 RHBG EMID1 GTF3C4 CXCR3 AATF UROS SLC6A12 TET3
CHP2 CCDC28B PGP PCBP1 MGAT1 MRPL9 PITX3 CRTC1 GDI2 WIPF2 ZNF593 DMWD OVGP1 OR12D3 AFTPH GPRIN2 CWF19L1 NCLN PSKH1 USP14 CALCOCO2 CACNB3 LONP1 POLR2D ATXN2
DDX28 SPTA1 IHH MEN1 CASZ1 PSMD3 TNF PCBD1 TRIM28 CYP4F2 KCNMB4 IL2RG MRPL11 OR2S2 KCNG2 LHB SLC6A7 DSG2 KCNQ1 MED8 IL22 MTCH2 RRP7A PSMC4 MRPS35
UBTF MTHFD1 POU5F1P3 SMG5 CIC CTC1 CNPY3 LSM4 WDR77 DTX2 SLC66A1 CHD1L NPM3 ASRGL1 TRIM62 PSAT1 FBP1 RAPGEFL1 THAP4 POLR3B DCTN1 GSTO1 ZFPL1 MRPL49 EIF4EBP1
NFKB2 CHODL TRMT1 SF3B2 DPH2 MED15 PRCC ALAS1 SLC12A4 RPIA SPTLC2 ZNF646 EXOSC4 UBA52 CACNA1I PSMD8 ARIH2 PRSS22 PGD XPNPEP1 FAM3A GOT1 NECAP2 CRYBG2 MICU1
GPATCH3 GRWD1 LINC02249 PI4K2A ATXN2L ADAMTS12 FKBP8 TAF5 HCRT SHARPIN CCDC51 TNFRSF13B MRPL58 GPR153 YARS1 COMMD9 STAT6 TNK1 CLEC4M TONSL YPEL1 NR2F2 HERC4 PHF8 EEF1D
MAIP1 C1QL1 RNF220 NFYC DCAF7 SPAG11A DNAJC1 TADA3 PLEKHA2 CCNF CLPB METTL8 NHERF4 STRA6 RPL13A GDAP1L1 GPHN ADM2 USP13 SLC5A6 HPRT1 UBE2O DOC2B CDCA8 PARD3
SLC2A6 CES1 NOS1 DNM1L THAP3 C9orf40 SPATS2 SH2B2 DRG2 SARS2 CD1A LSM2 YY1 VAC14 KIAA0586 TPD52 GFI1B SYMPK APEH H2AC18 RPS5 ARF3 MAP2K3 FAM120A TCF15
PISD CABP5 ITGB3BP LMAN1L PMAIP1 TSPO2 RASAL1 MYO15A POLG2 IGSF1 RPS6KA1 HAUS7 BRD4 MRPL46 MUS81 KCNK7 TTLL3 DHODH KCNC2 WDR74 ARMC7 TAF10 XRCC6 ADAM30 CHEK2
RCC1 COPS7A COL5A3 OSBP2 HABP2 NPRL3 LINC00652 VDAC1 TRAPPC12 MAZ GLTP DKC1 P4HA1 PLEKHA5 TM4SF4 RHOG HIGD2A SPR RGS10 GDF2 C10orf95 TBKBP1 OPRK1 DHX30 CDC6
SORD CCS SIRT3 VPS4A C12orf43 ZNF510 SNU13 PPRC1 HMBS PDZK1IP1 SARS1 STIP1 ESPN SAC3D1 MRPS12 RPS4X DONSON STK25 SNAP29 PRL SZRD1 SCGB2A2 SIAH2 GCNT3 SLC14A2
PSMD4 CRELD1 PRPH2 APEX2 SLC35F6 PAFAH1B2 TOMM40 KCNA2 SAMD4B CITED1 CTAGE9 RPP38 KHSRP MIS18A CDK1 RACK1 OSTF1 SLC9A1 MYG1 CACFD1 CARM1 SPTBN4 OPTN RAP1GAP PTMS
PAX1 MTX2 LMO4 NR0B2 MRPL12 MPST BLOC1S1 CCDC33 CAP1 BABAM2 CCT5 NUDT18 TUBG1 FAM162A TNR PIK3IP1 CIT ARRB2 PRUNE1 HMX1 ZNF185 STN1 CLCA1 WAS ALDH18A1
EIF3E TRIAP1 TNFRSF4 ATP5PB UNC119 C8A LMBR1L FHOD1 ASF1B MRPS15 LOC729164 AMBP PAIP2B EDC3 IL17RA SFMBT1 SMARCC2 CIZ1 ENO3 TAAR5 SDK2 DDT FOLR3 AQP9 CDC42EP4
TRAF1 NIF3L1 CAD RHOH SYT2 DNAJB2 PSMD13 PRIM1 RFC5 CHST8 SDS CRYBB2 GPR15 CCNP ATAD2 UQCRC1 NME1 NRSN2 DCAF10 DOK4 ICAM5 AKAP1 CYP19A1 SNRNP70 ABL1
MCM3 RDH5 ZBED1 GREB1L CDCA4 TMPRSS6 LARP4B ATAT1 KIAA0319L UCP2 ACAD10 HOXD9 POLDIP2 HYAL3 PAF1 GNMT LDHB ATP2B2 TFCP2L1 CHMP1A PABPC4 SPMAP2 MYOZ1 NABP2 AAMP
EDC4 GFOD1 ZNRD2 FLOT2 CCDC88A ACP1 AFG3L2 PSRC1 IFIH1 ZNF215 EIF3G APOOL PIGQ GALK2 TOE1 NGB SYTL2 ZDHHC18 HCRTR1 PAICS SPOP CNR2 SYNGR2 GPR162 SIRT6
PPP1R14B AEN KIR2DL2 GUCA2A PDHA1 CPSF1 BCCIP NET1 PRDM5 RPS6KB2 HACD2 PPAN RNF10 GNG3 PLA2G2A CDKN3 GDF3 POLR3E SLC25A1 GRINA CASKIN2 PABPC1 TNS1 PHGDH THEM6
ADAM11 ELAVL3 PABPN1 RNF113A ATAD3A OR3A3 ARVCF FAU RPL14 MLST8 CRYGC MC1R YIPF1 NDUFA9 RNF126P1 F11R ZNF343 CSK NMUR1 LMNB2 ZFTRAF1 GART THAP11 FUT3 RANGRF
RALGDS KIF26B ZFAND1 UGT2B28 TBL3 KIR2DS5 PADI2 IRAK1 SCN4A SIGIRR RUVBL2 MAP3K11 IPO4 ST6GALNAC4 PDCD11 WDR12 CBX2 NOC3L FOCAD NEK11 HMOX2 FOXN1 NOL9 DDX1 FTSJ1
MPP2 CXCR1 EDF1 FABP5 DPF3 FIBP TMEM161A SF3B4 PDPR EEF1AKMT2 FBXO2 EYA3 POLA2 WWC1 OR7E47P HCRTR2 SUPT6H NFATC3 RNF13 POLDIP3 SIGMAR1 POLR3D INTS13 GPKOW DCP1A
STARD8 ZNF507 PFN1 MAP4K1 HAPLN2 FOXH1 TYMS JPT1 SLC22A1 RPL31 GPSM3 NCALD MRPL22 RSPH6A OAS1 RPS6KA6 PATZ1 PPP5C NDUFAF3 SEMA4A POLR3K ING4 POLR1D LIMS3 NOSIP
SLC50A1 PTGIR ZSWIM8 LIPC APC2 HGS OBP2A MID1IP1 CRLF3 MAML3 CLPS SLC6A13 RLIG1 CCDC6 SF3A2 RELB NLE1 CUBN UBE2N DDX54 SLC13A3 MEPE RBM14 RFC4 GRIP2
ACP6 ASB7 CLEC16A NPAP1 BEST2 QARS APTX ZNF446 OASL MZT2A TNS4 FXYD5 CAMK2B CTPS1 FSHB PFKFB4 COX15 ABCB9 NOCT SCARB1 PGM1 TRNAU1AP RNPEPL1 MARCHF5 YJU2
SLC25A28 AMH IL16 IFNA14 HUWE1 OGFR CENPA MVD LRRC42 ZBTB48 ETF1 IVL LOXL3 MRPL16 CAMK1G SRSF4 TMC7 FZR1 HDAC7 TCOF1 TUBB4B PML XKR8 SMYD5 MYCBP
TRAF2 MMP15 RPP14 BUB1 PSORS1C2 GRK3 PACSIN3 TPX2 TSLIG2 KLK14 EPN1 CCKAR COLGALT1 SEMA6C GLB1L2 CALM3 KLF3 ADAM15 DDIT3 SLC52A2 ZKSCAN3 JADE1 B4GALT2 KCNA4 ZNF444
RNF7 C7 ABCB6 MLF2 TSFM KIF2C PRSS50 RHOA CEBPG RRP9 PHACTR4 BLVRB NCAPD2 TFDP1 KCNJ8 YWHAH-AS1 FBXL14 SULT2B1 C1orf56 LDHA SSTR4 ATP5F1C ISLR H4C1 HOXC5
LTB4R2 CD38 GGCX IQSEC3 RNF19B UXT XPNPEP2 TERT TRMT2A CCDC7 MRPL42 EMC9 ADIPOR1 ZC3H15 ELL CCR4 GEMIN8 CISH COASY SLC29A1 PRLH COL17A1 ATP1A1 SIX5 RPL12
ARFGAP1 SCNM1 GPS2 ENO2 NOL12 POU3F1 CDC25B POLE3 PRRC2A SSNA1 ZMAT4 NR1H3 CLDN17 CHAD SLIT1 DAB1 AIF1 GPS1 ACIN1 PNKP PPME1 POU2F2 VPS28 ALK SLC22A7
PRMT1 CKMT2 SPI1 ICAM1 DIPK2B ZNF500 NAA80 VANGL1 LOC100507424 TLE5 POLM GABRA4 CTF1 PSMB2 ZMYM6 EIF3D TWNK ADAMTS7 GYG1 GLYR1 PUF60 NCAPH2 ZNF14 TMBIM6 NAP1L1
NT5C RPL11 AIP H2AC15 DCLK2 HOXB7 AGPAT1 TAS2R9 MBL1P RNPEP ITPKC PNPLA2 TACC3 ZMYND10 FAM174C TRIM14 CYC1 ANTKMT REG3A PSMD11 ZNF212 ENSA AKR7A3 BCAP31 SULT1B1
M6PR STRAP SLC6A4 OLFML3 LPCAT4 NOP10 CEBPZ IMPA2 MCM2 PABPC3 CFAP69 TLE6 RNF122 METTL1 RANGAP1 UBE2S CRYBB1 TMEM147 TAS2R1 MARS1 SYP EIF3A VKORC1 ETV4 MTARC2
NECTIN1 XRCC5 CLSTN3
